Organism: Homo sapiens
Source: Harmonizome dataset CCLE Cell Line Gene Mutation Profiles
Set type: cell line
Association: gene-cell line associations by mutation of gene in cell line
Measurement: gene mutation by hybrid capture sequencing

Genes (103):
EPHA4, STK31, PIK3C2G, EDN1, MAP3K1, ITGB8, AKAP12, DBN1, KIAA1549, ADAM28, NTRK2, RIMS2, CSMD3, LATS1, MAML3, EPHA5, AAK1, COL3A1, MAP3K14, PMS1, NEK1, STKLD1, STAC2, ASTN1, MSH3,
RPS6KL1, TMEM123, WEE2, PAX3, ADAMTS20, CCR6, PAX5, GAB1, CDKN2A, ASPH, TGFB2, NEK5, PRAME, CARD10, CLTCL1, KMT2C, DGKG, MEF2A, FRAT1, TP63, PHF3, LATS2, CACNB2, NR1H2, PDK1,
SCRIB, GRIK1, GRIA3, DOCK3, CACNA1F, PDGFRA, OR2L13, AURKC, KAT6A, SIX4, DST, TNFRSF8, LRP1B, TNK2, SEPTIN9, NEK3, RECQL4, HOXD10, EPHA6, FLNA, AKAP6, NOS2, SFPQ, FER, KDR,
ILK, NUP98, CTSS, KRAS, ITPR2, ADGRG4, PHIP, TTN, NUP153, TLR4, DGKB, DDX1, PRKDC, INPP5D, PKHD1, SEPTIN6, MECOM, NCAM1, TP53, VEGFC, GNAQ, TRPS1, NPR1, NFKBIA, SPEN,
FOXP1, GUCY2C, CCNA2

Gene list: IALM
A immortal human cell line cell that has the characteristics: Japanese lung large cell carcinoma (Cell Line Ontology, CLO_0050075)
